Organism: Danio rerio
Source: ZFIN single-gene phenotypes, by affected structure or process
Aspect: biological process

Genes whose perturbation gives this phenotype (1):
- lama5 (laminin subunit alpha 5): (disrupted) lama5<m538/m538> (AB) ZDB-PUB-071009-13

Further genes annotated to more specific terms (15):
- furina (furin, paired basic amino acid cleaving enzyme a)
- fbn3 (fibrillin 3)
- frem2b (FRAS1 related extracellular matrix 2b)
- smyd2a (SET and MYND domain containing 2a)
- rpz (rapunzel)
- itga3b (integrin subunit alpha 3b)
- frem1a (Fras1 related extracellular matrix 1a)
- frem2a (FRAS1 related extracellular matrix 2a)
- hmcn1 (hemicentin 1)
- col22a1 (collagen, type XXII, alpha 1)
- apc (APC regulator of WNT signaling pathway)
- pomt1 (protein-O-mannosyltransferase 1)
- fras1 (Fraser extracellular matrix complex subunit 1)
- akt2 (AKT serine/threonine kinase 2)
- grip2a (glutamate receptor interacting protein 2a)

Phenotype: medial fin development
The process whose specific outcome is the progression of a medial fin over time, from its formation to the mature structure.
Identifier: GO:0033338
Synonyms: median fin development
Parent terms: is a fin development
Child terms with annotated genes: anal fin development (2); caudal fin development (4); dorsal fin development (2); medial fin morphogenesis (13)
